# ZNF571 (zinc finger protein 571)

Organism: Homo sapiens
Source: TransmiR v3, ChIP-seq

Level 1: binding at a predicted promoter (2):
hsa-mir-12136 hsa-mir-8089

Level 2: binding at a promoter supported by high-throughput data (1):
- hsa-mir-6866
